Transcription factor: GLIS2 (GLIS family zinc finger 2)
Species: Homo sapiens
Database: ChEA3 tissue library, cervix
Content: genes co-expressed with the factor in samples of this tissue

Co-expressed genes (300):
MAZ, NOP53, SLC9A3, SKOR1, ZBED3, SORBS3, SPNS1, MLLT1, ATXN2L, JMJD8, CTDNEP1, FURIN, VPS51, NAA60, GPS2, NUCB1, ALDH3B1, MEF2D, PCBP4, ARL6IP4, ZBTB45, AC004840.8, AC012314.1, AC012314.2, AC012314.3,
AC012314.4, AC012314.5, AC012314.6, MYG1, DLGAP4, CRTC1, RNF26, ZSWIM9, TGFBR3L, RUSC1, MANEAL, CCDC97, MRPS2, KLC2, CNIH2, POLDIP2, CICP16, VIPR2, RIPOR1, ENG, NHERF2, FOXP4, CARHSP1, CCDC183, EPN1,
MC1R, DEXI, MAGEB17, ZNF593, ZNF787, RPL28, GFER, DNAJC4, NFIC, WDTC1, FAM86C1P, CERS2, TFAP2E, CIZ1, PRR12, KCTD21, PRPF31, SLC25A1P5, NCOR2, NEU4, LMNTD2, RASIP1, AMPD2, ATF7, SIX5,
F10, SYNM, GRTP1, HSD11B2, ZBTB46, PPP1R9B, DMBT1, E2F4, TTC24, RBPMS, RITA1, GRAMD1A, GAL3ST2, TOMM40, STUB1, CCNQ, FGFRL1, ZNF316, PRCC, NOB1, FHL3, EHMT2, PINK1, ZNF358, YPEL3,
RAB1B, MTX1, CHERP, RPL23AP42, VPS52, SRCAP, RHOBTB2, SHISA5, BET1L, NRN1L, ZNF865, RBAK-RBAKDN, RPL13P12, CCDC86, NME2, FKBP8, UBE2I, RP11-723O4.3, MTA1, RPL37A, DDN, RP11-514P8.6, ALG1L9P, PABPC1L2A, WIZ,
ZNF710, IGSF5, PDE2A, BRD4, RNF40, WDR24, LRP5, PRDM11, BMP8A, RP11-134G8.6, EXOC3, HOXA7, ATG101, PEX6, MMP17, AK1, DPEP1, PIP5K1C, SH2B1, RP1, PHLDA3, RPL18, TMEM86B, FMNL1, ZNF629,
RP11-551L14.8, LMF1, PARP16, NUDT14, RP11-195F19.5, EDC4, TMED6, CFAP410, LY6K, ALG1L2, CTNS, MXD4, CCDC28B, UBXN6, PLD3, KRT8P46, TEKTIP1, NXF3, SORD, KCTD13, CTC-281F24.5, PPP1R35, RUSF1, SF3A2, H1-10,
EEF2, VPS9D1, PSD, ADGRE5, SLX9, OR7E14P, ZNF205, RNF126, DIO3, RP11-250H24.2, FBXL19, RNF167, PRKCSH, FTCD, KIAA1614, PKN1, GLYCTK, RP11-141C7.5, HMGB3P20, OVCA2, TMEM184B, PRMT2IP, MNT, NCKIPSD, GCOM1,
NPRL3, CTD-2575K13.6, RP11-10K17.3, LGI4, RPS6KB2, RAD23A, BAHD1, MED12, SCAF1, TEX14BP, RCC1L, KCNE5, TAF6, PLP1, HLX, EOLA1, MYL6B, BTBD2, MZT2A, RP11-274B21.3, FADD, CICP4, AGAP1, ZMIZ2, HYI,
BCR, ZNRF2P1, BCL3, TCF3, CACTIN, ENPP7P8, DENND2B, TMEM184A, POLD2, PPAN-P2RY11, CNOT3, SMARCA4, BRPF1, NR2F6, ABCC3, INF2, MBD6, ABCD1, INPP5A, THTPA, KRT8P33, FBRSL1, RP11-55J15.2, ANKS1A, ZYX,
RP11-274B21.5, PCGF2, RBM10, HCFC1, MCRIP2P1, RP11-894J14.5, FN3KRP, PDPK2P, ORAI3, SCG3, TKT, PTPN23, MED24, ADGRD1, DEPTOR, RP11-51F16.9, MAFK, HEBP1, RGS6, MED25, CCDC13, VEGFB, SELENON, BBLN, RP13-608F4.5,
RP11-456N14.6, BMF, NLRP9, SAMD1, RP11-384K6.6, CCNF, AL450992.6, CATSPERZ, FLOT2, FOXK2, UCN2, MAPK8IP1, ATG9A, SMIM2, EEF2KMT, LRRC61, ALKAL2, MDC1, AC010646.3, AVPI1, AC010642.2, MAPK15, SMPDL3B, MSLNL, SGTA
